Organism: Homo sapiens
Source: miEAA, miRTarBase mature

microRNAs (2):
- hsa-miR-671-5p
- hsa-miR-99a-5p

microRNA set: METTL23
